Organism: Canis lupus familiaris
Source: Gene Ontology annotations
Aspect: biological process
Evidence codes: IBA biological aspect of ancestor; IEA electronic annotation

Genes annotated directly (1):
- AZIN1 (antizyme inhibitor 1): involved in, IBA; IEA

Genes annotated directly: involved in, IEA (20):
- RIC1 (RIC1 homolog, RAB6A GEF complex partner 1)
- INS (insulin)
- PIN1 (peptidylprolyl cis/trans isomerase, NIMA-interacting 1)
- AZIN2 (antizyme inhibitor 2)
- PRKCG (protein kinase C gamma)
- ADGRB1 (adhesion G protein-coupled receptor B1)
- EGFR (epidermal growth factor receptor)
- RGP1 (RGP1 homolog, RAB6A GEF complex partner 1)
- NQO1 (NAD(P)H quinone dehydrogenase 1)
- MAD2L2 (mitotic arrest deficient 2 like 2)
- CDK5RAP3 (CDK5 regulatory subunit associated protein 3)
- PHF20L1 (PHD finger protein 20 like 1)
- NOS2 (nitric oxide synthase 2)
- UFSP2 (UFM1 specific peptidase 2)
- ATRAID (all-trans retinoic acid induced differentiation factor)
- RILP (Rab interacting lysosomal protein)
- MDM4 (MDM4 regulator of p53)
- PHB1 (prohibitin 1)
- SF3B3 (splicing factor 3b subunit 3)
- BANP (BTG3 associated nuclear protein)

Further genes annotated to more specific terms (50):
PSME3IP1 DMWD USP5 EIF3H LOC102154527 RPL23 FHIT PRMT6 USP14 OPHN1 PSMF1 SNCA CAMLG SNRNP70 AQP11 MARCHF7 SVIP TIMP3 PSEN1 KLHL40 DDRGK1 USP8 TIMP1 USP25 N4BP1
FURIN ALAD IL10 PTPN3 BAG5 HIPK2 CCAR2 KAT2A STYX TIMP4 OGT NOP53 CBX4 UBXN1 CTSA SGTA TIMP2 BAG6 WDR20 USP38 TTC36 FBXO32 STK33 HFE LOC119865231

GO term: negative regulation of protein catabolic process
Any process that stops, prevents or reduces the frequency, rate or extent of protein catabolic process.
Identifier: GO:0042177
Synonyms: down regulation of cellular protein breakdown; down regulation of cellular protein catabolic process; down regulation of cellular protein catabolism; down regulation of cellular protein degradation; down regulation of protein catabolic process; down-regulation of cellular protein breakdown
Parent terms: is a negative regulation of catabolic process; is a regulation of protein catabolic process; is a negative regulation of protein metabolic process
Regulates: negatively regulates protein catabolic process
Child terms with annotated genes: negative regulation of low-density lipoprotein particle receptor catabolic process (1); negative regulation of membrane protein ectodomain proteolysis (7); negative regulation of proteasomal protein catabolic process (34); negative regulation of protein catabolic process in the vacuole (1); negative regulation of chaperone-mediated autophagy (3); negative regulation of ubiquitin-dependent protein catabolic process (29)
